Antigen-presenting cell, Skin
Homo sapiens, CellMarker 2.0

Cell Ontology: CL:0000145
Papers: Human cutaneous neurofibroma matrisome revealed by single-cell RNA sequencing. Acta neuropathologica communications 2021 (PMID 33413690)
Tissue: Skin
Condition: normal

Marker genes (3):
- HLA-DPB1 (major histocompatibility complex, class II, DP beta 1): experiment (PMID 33413690)
- HLA-DQA1 (major histocompatibility complex, class II, DQ alpha 1): experiment (PMID 33413690)
- HLA-DRA (major histocompatibility complex, class II, DR alpha): experiment (PMID 33413690)
